Organism: Homo sapiens
Source: ChEA3 tissue library, osteoblast
Content: genes co-expressed with the factor in samples of this tissue

Co-expressed genes (300):
PRPF4, PSME3, DOLPP1, ZC3HC1, TMEM201, TUBB, DUS2, LARS2, TMEM177, GTF3C2, PDSS1, FARSB, TUBA1C, BYSL, IMMT, GPRIN1, APEX2, DNAJC11, HARS1, SMYD5, CCDC86, JPT2, ATIC, CSTF2, GEMIN5,
ACTR1A, ZBTB42, VARS1, DDX56, PPP1R8, NOLC1, PTDSS1, GRWD1, TTI1, WBP11, AAR2, SF3B2, SF3A1, SRP68, DDX31, PSMD11, TATDN2, ATP5F1B, PTPA, SF3B4, CCT3, METTL1, NOP2, PDCD2L, MED22,
HPDL, NOL11, EDC3, ATXN10, LRRC59, CCT5, SUV39H1, ACTR5, DCPS, WDR77, MAPRE1, INTS14, GEMIN4, TOMM40L, XPO5, EIF2B3, BOP1, CTU2, NDUFS2, STIP1, DKC1, EFTUD2, NUP188, ACTG1, POLDIP3,
NOC2L, EPOP, TUBA1B, PRPF19, DHX9, AP1B1, AP2M1, NSFL1C, MPDU1, C1orf74, KDM4D, TOE1, PRMT5, SLC19A1, CNOT9, RPA1, POLR1E, VCP, TIMM22, ILF2, MCM6, DLST, BZW2, CENPO, SNRPA,
VPS4A, MACROH2A2, NRM, CCDC22, POLDIP2, CS, UBQLN4, CHTOP, ORC1, SAE1, IMP4, CDC23, CHTF8, PIERCE1, CFL1, EEF2KMT, CD2BP2, MTFR2, ZNF887P, USP5, DPH2, ZW10, NUP93, EIF4A1, UTP4,
KANSL2, FASTKD4, HASPIN, ELAC2, FARSA, ARSI, PINX1, PPP2R5D, HNRNPAB, IFRD2, IPO4, PSMD1, CEP72, ELAVL1, CIAPIN1, YWHAE, PIGU, FXR2, MED27, MDH2, SLC35A4, PUF60, DTL, ARMC6, PES1,
MARS2, NCAPD3, RRP9, TAGLN2, CHST10, FASTKD3, MCM5, CCT2, MTHFD1, RFWD3, CDCA7, KDM8, THOP1, NIP7, ODC1, PA2G4, BRME1, MCM3, EIF5A, DARS2, ABCF2, DCLRE1B, REEP4, YWHAQ, DPP3,
TRMT6, EFNB3, ASCC2, MCTS2, APEX1, XRCC5, WDR46, POLE3, ZNF473, NOC4L, KARS1, SMARCB1, PYCR3, ALG8, MRTO4, EIF2B4, DHX15, RP11-15H20.8, CCDC134, CSK, PAQR4, POP1, MCMBP, TOP3A, RPUSD2,
TRAP1, CDC25A, METAP1, USP10, SMARCD1, TUBB4B, DDX28, DAXX, SF3A3, WDR4, RAB35, SNX11, UBR7, GTF2H4, PSMD2, NUFIP1, CLP1, EIF3B, URB2, RAVER1, CAD, CFAP58, ERAL1, SSRP1, PRXL2B,
ERCC3, TMCC2, RUMY4, USP11, PFAS, EEFSEC, DHFRP1, POLR3A, MAP6D1, CORO1A, PSMD3, MCM2, SNX12, EIF4A3, ARHGDIA, ABCE1, MRPL24, MCM10, GRPEL1, CHMP6, CABLES2, BAK1, L3MBTL2, ATAD3A, LRRC20,
GPKOW, CSRP1, TMX2, B4GALT3, NOL6, ERCC6L, TRPC4AP, OGFOD1, NCOA5, RHOG, GRB2, TMEM109, JPT1, MANBAL, PANK4, SLC25A17, PACSIN2, CHMP1A, ARPC4, HMGXB4, SZRD1, PSMD13, NUP85, INTS9, COPZ1,
CCNE2, GSTCD, KLHL23, S100A5, WDR76, FIGNL1, SGTA, SNRNP40, XRCC6, CDC6, SINHCAF, U2AF2, CCT7, AIMP2, EIF2S1, GSK3A, NAF1, TIMELESS, HMBS, TSN, CDPF1, PPP2CA, TUBG1, NLE1, DHX37

Transcription factor: ZBTB9 (zinc finger and BTB domain containing 9)
